hypoxia resistant
Caenorhabditis elegans, WormBase phenotype annotations

Animals fail to respond to low amounts of oxygen that elicit a response in control animals.

Identifier: WBPhenotype:0001990
Parent terms: is a hypoxia response variant

Genes whose perturbation gives this phenotype (38):
- mars-1 (Methionine--tRNA ligase, cytoplasmic;tRNA-binding domain-containing protein): (RNAi) WBPaper00032521
- lpd-9 (LiPid Depleted): (RNAi) WBPaper00048404
- qars-1 (glutamine--tRNA ligase;putative glutamine--tRNA ligase): (RNAi) WBPaper00032521
- cox-5B (COX5B-domain-containing protein): (RNAi) WBPaper00048404
- ire-1 (Serine/threonine-protein kinase;non-specific serine/threonine protein kinase): (allele) WBPaper00032521; (allele) WBPaper00037064
- lars-1 (Leucine--tRNA ligase): (RNAi) WBPaper00032521
- pars-1 (proline--tRNA ligase): (RNAi) WBPaper00032521
- iars-2 (isoleucine--tRNA ligase): (RNAi) WBPaper00032521
- nars-1 (Asparagine--tRNA ligase, cytoplasmic): (RNAi) WBPaper00032521
- xpo-3 (Exportin-T): (allele) WBPaper00060602
- tars-1 (Threonine--tRNA ligase, cytoplasmic;threonine--tRNA ligase): (allele) WBPaper00060602; (RNAi) WBPaper00032521
- mir-1833 (ncRNA): (RNAi) WBPaper00032521
- iars-1 (Isoleucine--tRNA ligase, cytoplasmic): (RNAi) WBPaper00032521
- atfs-1 (Stress activated transcription factor atfs-1): (allele) WBPaper00048404
- letm-1 (Mitochondrial proton/calcium exchanger protein): (RNAi) WBPaper00048404
- nduf-6 (putative NADH dehydrogenase): (RNAi) WBPaper00048404
- yars-2 (Tyrosine--tRNA ligase): (RNAi) WBPaper00032521
- rtcb-1 (RNA-splicing ligase RtcB homolog): (allele) WBPaper00060602
- xbp-1 (X-box-binding protein 1): (allele) WBPaper00032521
- daf-2 (Insulin-like receptor subunit beta;Protein kinase domain-containing protein;receptor protein-tyrosine kinase): (allele) WBPaper00035504; (allele) WBPaper00048404
- F26E4.14 (ncRNA): (RNAi) WBPaper00048404
- pars-2 (Anticodon-binding domain-containing protein;Proline--tRNA ligase;putative proline--tRNA ligase, mitochondrial): (RNAi) WBPaper00032521
- fars-3 (Phenylalanine--tRNA ligase beta subunit): (RNAi) WBPaper00032521
- nhr-49 (NR LBD domain-containing protein;Nuclear hormone receptor family member nhr-49): (allele) WBPaper00062603
- T27F6.6 (Putative neutral sphingomyelinase): (RNAi) WBPaper00032521
- rars-1 (putative arginine--tRNA ligase, cytoplasmic): (allele) WBPaper00032521; (RNAi) WBPaper00032521; (RNAi) WBPaper00048404
- rars-2 (putative arginine--tRNA ligase, mitochondrial): (RNAi) WBPaper00032521
- fars-1 (phenylalanine--tRNA ligase): (RNAi) WBPaper00032521
- aars-1 (Alanine--tRNA ligase, mitochondrial): (RNAi) WBPaper00032521
- prx-10 (Peroxisome biogenesis factor 10;Tryptophan--tRNA ligase, mitochondrial): (RNAi) WBPaper00032521
- wars-1 (Tryptophan--tRNA ligase, cytoplasmic): (RNAi) WBPaper00032521
- ears-2 (Nondiscriminating glutamyl-tRNA synthetase EARS2, mitochondrial): (RNAi) WBPaper00032521
- hars-1 (Histidine--tRNA ligase): (RNAi) WBPaper00032521
- gars-1 (Glycine--tRNA ligase): (RNAi) WBPaper00032521
- kars-1 (Lysine--tRNA ligase): (RNAi) WBPaper00032521
- ddx-52 (putative ATP-dependent RNA helicase DDX52): (allele) WBPaper00060602
- sbp-1 (Processed sterol regulatory element binding protein sbp-1): (RNAi) WBPaper00032534
- vars-1 (valine--tRNA ligase): (RNAi) WBPaper00032521
